Organism: Homo sapiens
Source: Enrichr library DepMap WG CRISPR Screens Sanger CellLines 2019
Set type: genes whose CRISPR knockout reduces the fitness of a cancer cell line
Resource: https://depmap.org/

Genes (178):
ACO2 ACTB AGR3 AKTIP AMD1 ANGPTL3 AP3S1 ARHGAP29 ARHGAP42 ARID2 ASB3 ATP5MF BCAP29 BIRC6 C3orf38 C5orf58 C6orf62 CAD CALM2 CCDC86 CCNC CENPH CFL1 CFLAR CKS2
CMC1 CMTR1 CNTN1 COXFA4 CPSF4 CTAGE9 CXCL11 CYB5R4 DDX11 DDX55 DEFB125 DEFB129 DNAI7 DPPA3 EAF1 EAPP EIF4G2 ELMOD2 ELP5 EXT1 FAIM FAM168A FAR2 FNBP4 GMNN
GNB1L GSDMB GSTA5 H2BC18 H2BC5 HGS HMGN5 HSBP1 HUWE1 ICE2 IL18 ING3 INTS10 INTS14 INTS15 INTS5 IRF2BP2 IRX2-DT IST1 ISY1-RAB43 ITGAV ITGB5 KLHL5 KRABD4 KRAS
KRTAP4-8 LCE2B LGALS9 LGI1 LLPH LYRM7 MBTPS2 MCL1 MCPH1 MED26 METAP1 MICOS10 MRGBP MRS2 NBAS NDUFA5 NDUFAF4 NME2 NSMCE4A NUP58 NXPE3 OSR2 OTUD4 OXR1 PARN
PDCD2 PDCL2 PDS5A PIK3CA PNMA6A POLR2M POLR3G PPIL1 PPP1CA PPP1R1A PPP2CA PPP3R1 PPP4R3A PRDX3 PSMD8 PTEN PTMA PTP4A1 RAB10 RAB6A RAD9B RANBP1 RAP1A RBM12B RBM48
RNF103-CHMP3 RNF4 RPAIN RPL29 RTCB SCAP SFTA2 SKAP2 SLC35A3 SLC4A7 SLC7A5 SOD2 SPINT1 SPRR2G SSX1 STAG2 STAMBP TACC3 TAGLN2 TBL1XR1 TCEAL7 TCERG1 TFDP1 TGIF1 TGIF2LY
TMSB15A TNP1 TNPO1 TOE1 TRPM7 UAP1 UBA6 UBE2N UMPS USP18 USP8 USP9X VPS16 VPS37A VPS53 WDR7 WDR73 WFDC9 XAGE3 XCL1 XPR1 YEATS4 ZCRB1 ZNF143 ZNF486
ZNF559 ZNF91 ZNF98

Gene list: HCC1954
